# TBC1D22A

Organism: Homo sapiens
Source: miEAA, NPInter mature

microRNAs (12):
hsa-miR-544a, hsa-miR-483-3p, hsa-miR-764, hsa-miR-30c-1-3p, hsa-miR-342-3p, hsa-miR-378c, hsa-miR-3065-3p, hsa-miR-18a-3p, hsa-miR-1227-3p, hsa-miR-7-2-3p, hsa-miR-1205, hsa-miR-502-3p
